autosomal recessive spinocerebellar ataxia 4
Mus musculus, Alliance of Genome Resources disease annotations

An autosomal recessive cerebellar ataxia characterized by ataxic gait with spasticity, hyperreflexia of the lower limbs, and mitochondrial defects that has material basis in homozygous or compound heterozygous mutation in the VPS13D gene on chromosome 1p36.22-p36.21.

Identifier: DOID:0111611
Synonyms: autosomal recessive cerebellar ataxia-saccadic intrusion syndrome; SCA24; SCAR4; SCASI; spinocerebellar ataxia 24; spinocerebellar ataxia with saccadic intrusions
Parent terms: is a autosomal recessive cerebellar ataxia
Evidence codes: IEA electronic annotation

Associated genes (3):
- Vps13a (vacuolar protein sorting 13A): implicated via orthology, IEA based on VPS13 (Sce)
- Vps13c (vacuolar protein sorting 13C): implicated via orthology, IEA based on VPS13 (Sce)
- Vps13d (vacuolar protein sorting 13D): implicated via orthology, IEA based on VPS13D (Hsa), Vps13D (Dme)
